# PMC5838208-12539 2018 285 MOESM1 ESM.xlsx-Body regions-Up Methylated Body Regions

Organism: Homo sapiens
Source: Enrichr library Rummagene signatures
Set type: gene sets mined from supplementary tables of open-access papers
Resource: https://rummagene.com/

Labelled up (746):
TMEM86B, OR52K1, OR1S2, DSC3, KLRC4, FOXD4L6, KIR3DL2, CCL19, CD2, FOXD4, ZNG1A, CILK1, ABRA, OR5K1, PRB1, TMEM171, CCR5, SPHKAP, ST13P5, KRTAP19-1, GPR25, CA1, ZNF667, FCGR2B, MCUR1,
SLC25A2, KCNJ1, LIPI, POU4F2, YWHAB, KRTAP10-5, MRPL42, ADGRL4, FOXE3, PCDHA9, CD164L2, SKIC8, OR5H1, OR14L1, SLC25A52, KRTAP19-3, DPYS, HIC1, PRR23B, ERN2, KIR2DL3, GPR15, CHRM2, CRHBP, PCDHB9,
NAT8B, HLCS, CCDC178, CTXN2, OR5H15, HMGCS1, HSPA2, DMRTC1, KRTAP10-4, F8A1, RFX6, EDDM3A, OR2T8, AFM, CNTF, VN1R17P, NT5C1B, PF4V1, TAS2R31, FZD2, PTF1A, OR11H4, RHBDL2, KRTAP4-7, TMEM61,
PTGFR, KIR2DS2, GPR75, SIGLEC5, SUCNR1, RUMY2, NAT1, HPX, RIMKLB, STON1, LCE6A, LDAF1, ZNF382, ASXL3, F8A2, PLEKHF2, KIR3DP1, MAP4K2, IHO1, RUMY1, ANAPC16, SPINK1, KCNA4, FAM216B, ZFP2,
AMY1C, AJM1, ACSM2B, SCG3, B4GALT4, NUTM2A, PCDHAC2, FAM174C, NAT2, FASTKD3, HOXC4, BCKDK, CARTPT, PCM1, ZNF99, AMY2B, HBB, ADNP2, SST, FBLL1, CLDN20, OR2T12, KIR2DS5, OR4Q3, PCDHB12,
CD200R1L, PRH2, GPR101, IFT52, LIPF, SMCO4, B3GALT2, OR8U1, NAP1L1, NPY2R, AGAP2, PCDHA6, FLRT2, TAS2R50, REP15, FGD4, MORN2, PIK3R1, MYCT1, THNSL1, CATSPERQ, ALDOB, OR5D18, ASB11, FABP1,
CASP12, RERGL, LHFPL4, S1PR3, KRT26, NAP1L5, AKR1C2, TAS2R20, CTXN3, CBLN4, OR4N5, CEP295, MFSD6L, SH3YL1, SNCG, TAS2R43, CCDC175, CLTRN, LRRTM2, KIF27, CEACAM20, TDRD7, RLBP1, B4GALNT2, NUTM2F,
CMC2, KRTAP4-6, DMRTA1, SPRR2G, TAAR9, OR2T33, FOXM1, LEFTY1, BHLHA9, ZNFX1, TAS2R4, ZFP30, HSD11B1, DCLRE1A, PATE1, MYH1, COX6A2, TXNDC8, GALM, PCDHA7, TRPA1, BSPH1, RLN2, AMY1B, NT5C1B-RDH14,
ZNF722, SPATA1, CIZ1, VGLL2, ZMAT1, UGT3A2, GSTA1, KRTAP4-11, KRTAP10-10, NRK, RASL11B, SLFN14, TTLL13, ELAC1, PRR23C, LRRC8B, ANKRD1, UQCRH, SLC17A3, GSDMC, C1QL3, GSTA3, TMPPE, IL33R, PARP6,
TAS2R46, OR1S1, NCOA6, H2BC26, ZNF274, PRB3, DSPP, FLACC1, PTN, XCL2, ADH7, ZNG1F, ACSM2A, DOLK, GRP, SLC22A7, XPOT, TRIM7, GPR52, SLC25A42, MMP20, UTS2, MT1X, WIPF2, ZNF507,
SSTR1, CCDC91, ZNF112, MSTN, SOX1, PLAAT1, OR1C1, FOXD4L1, C1S, KLHDC8B, PCDHA1, ST8SIA3, TLL1, SP110, OR5J2, MSANTD3, SOWAHA, KRTAP10-6, CCL7, ID4, MYH8, ZNF107, OR10AD1, PPP1R2P1, HSPB6,
KRTAP10-1, SERPINB12, GRIA2, RGSL1, GSX1, SPRR2E, KRTAP19-6, OR11H6, UQCRHL, KCNJ3, OR10J5, ZNF729, MS4A5, ZNF880, PNMA1, ZNF609, MT2A, PDZK1, SCRG1, HOXD12, CD40LG, FCER1A, GJA10, MCRS1, SOX17,
SLMAP, HLF, KRT12, GLT8D2, NKAPL, ANO5, AVPR1B, GPR6, PCDHGA1, PPP1R2, PPP1R2B, PCDHA3, ACAP1, DDX43, KIR2DS4, MIPOL1, ZNF208, FAM217A, KLHL34, NICN1, NFE2L3, SLC26A7, TEK, RLN1, SOCS2,
MST1L, PPP1R1B, XPO7, FAHD2A, CWH43, WT1, NCF1, HACL2, OR52E4, LRRC42, NPNT, OR52E6, DEFB124, GKN2, PSMA8, ZNF91, KIR2DS3, PSIP1, ZNF267, MOG, PPIG, ADAM30, PRH1, CD52, PRLHR,
UTF1, S100A1, SOX11, PDZK1P1, SLITRK2, OR14A16, CAVIN4, OR4M1, CFH, MRPL39, PLAC1, ZFX, XCL1, KLRC1, PPP1R3G, H2BC1, NUTM2B, DYDC1, OR2A25, HDGFL3, SLC18A3, RUMY4, CD200R1, URAD, SLC35D2,
SPRR1A, RBM46, CSE1L, USP50, PCDHB13, TIGD4, PENK, OR4K15, ADIPOQ, POU3F4, CTNNBIP1, OR4M2, SIGLEC14, ST13P4, TPM2, INSL5, TIMM10, FUT9, SLC15A5, GPR149, PRSS53, GNRH1, TAS2R30, GDPD4, VIL1,
BTBD3, IFI44, PRR23A, GPR21, RPRM, GBX2, STRBP, BFAR, KIR3DL3, ZNF45, ZNF486, CIART, CYP4X1, KBTBD2, SOD3, ZNF836, NEFH, CXADR, GNRHR, DMGDH, AKR1C4, DRD4, EDDM3B, MPZL2, PCDHB11,
TP53, PCDHB15, C1QTNF9, AWAT1, OR52K2, CKMT1B, AKAP14, CFAP141, H2BC13, ZNG1E, C1QTNF9B, ZSCAN4, SLFN11, GSTA2, RNF214, KRTAP10-8, MAOA, LRRTM1, OR2AT4, PCDHA2, MOXD1, HTRA4, HTR1B, HLA-DMA, FZD1,
CFAP91, APBB1IP, MFAP2, SESTD1, SAP25, VSIG8, OR2A14, IGIP, AP1S2, F8A3, CHRM4, ZNG1C, ASB12, STK33, FANCD2OS, NCF1C, EFEMP1, PCDHB4, FOXD4L5, KRTAP19-5, GDF1, KRABD5, PLA2G4D, GATA2, PCDHA4,
FOXD4L4, SPRR2A, OR8U9, CCDC7, AMY2A, TMEM185B, NUTM2G, KRTAP10-3, PFN3, MELK, TNP1, TREML4, ABCC10, EQTN, KIR2DL5A, SOX9, OR5K2, KCNC2, FERD3L, SPDYE4, KIR3DS1, OR4M2B, CHRND, GLP2R, TRADD,
TMEM176B, PIGZ, OR7A2P, FAM81B, TAS2R33, KRTCAP3, ACSM1, GLYAT, OR2A12, SYT10, NEFM, FOXD4L3, ASB17, SPRR2F, PTGDR2, OR4L1, FAM24A, LRRC18, ST13, PCDH10, ADGRF1, OR4C12, OR5H8, KIR2DL2, PCDHA13,
KIR2DL4, GSTT4, ENPP5, SERPINB2, G3BP1, TLR1, IRX2, EDNRA, MGAT4C, FAM24B, NAT8, PECR, EPHA5, ZNF420, CKMT1A, OR13F1, OR11L1, GPHB5, BCL2L2, OR51V1, DNHD1, PTH, PLSCR4, EPS8L3, SLC6A15,
SLC38A4, LRAT, RAB42, HBD, CCDC68, CYP7A1, FOXG1, PRB2, CEP250, ASAH2, KIR2DL5B, TACR3, SLC16A7, PCDHA5, NEUROG3, MARCHF11, LDAH, TAS2R38, MTCH1, PPIP5K1, KRTAP4-12, TAS2R19, CYP3A43, UTP14A, NOL4,
NCF1B, OR52E8, NCOA1, OR52A5, KIR2DS1, SYCP2, DHX32, FCGR2A, OR52I1, NETO1, PLA2G2E, RUMY3, CDKL2, ZYG11A, PHYHIPL, KIR2DP1, SLC5A7, DDX6, B3GNT9, ACOT6, NAB1, OR6K2, STXBP6, WDR54, TCEANC2,
SULT4A1, MST1, DDX25, PGLYRP3, FBXO40, STON1-GTF2A1L, ZFP37, NMBR, OR5AC1, KLF17, PCDHB7, LCTL, OR6C1, SPRR2D, PXYLP1, PCDHB2, KRTAP10-11, FAHD2B, MANEAL, PCDHA11, LRATD1, UGT3A1, ZNF18, ZNF575, DMRTC1B,
ZNF679, UCN, SFTPA2, ZNF735, OR5H2, PTGR1, SSMEM1, CHRM1, KIR3DL1, UTP14C, C1D, ANKUB1, AMY1A, PCDHB3, GSTA5, AKR1C3, UIMC1, HOOK1, SRY, TAS2R45, ZBTB34, RDX, PRB4, NRBP1, RIPPLY1,
PKIG, SFTPA1, KRTAP10-2, SPRR2B, SLC19A3, EPHX2, ZNF506, PCDHB10, PF4, PCDHB6, AKR1C1, MS4A14, CRB3, PCDHB5, C5, SOX10, CLDN15, CATSPERT, CCDC81, GEMIN7, POU4F3, KIR2DL1, ZNF841, HEATR9, OR4C16,
TAS2R36, EPYC, OXT, ASCL3, DUOXA1, INPP5F, VSTM2A, CEACAM18, KRTAP10-12, OR9A2, MAP3K12, FCGR2C, ACTC1, F2RL1, SLC30A8, JAK1, RGN, OR6K3, RBP2, MYO1G, PCDHB8, VN1R5, NUTM2D, CYP3A5, SLFN13,
INSYN2B, PCDHA10, SERPINB7, MRRF, LRRC3B, OR52I2, EYA2, DRD5, TMPRSS12, RGS13, ZPBP2, TAS2R14, NHLRC1, NUTM2E, FXYD4, FAXDC2, TAS2R3, PTCHD3, FOXA2, KRT39, GPR65, CHRNA9, KRTAP10-9, TSSK6, ZNG1B,
OR4F15, KCNH7, MPHOSPH9, RNF14, TSPAN10, RPS21, TAC1, TCHHL1, SNAPC4, PBRM1, PAFAH1B2, DNALI1, SRGAP2, VPS54, PCDHA8, G0S2, TPTE, TPTE2, SLC25A51, HENMT1, MS4A2

Study: PMC5838208
